Relations of Homo sapiens RGS13 in MSigDB transcription factor motif sets, through Pathway Commons

RGS13 has its expression controlled by GATA1; LEF1; POU2F1.